Organism: Homo sapiens
Source: miEAA, NPInter mature

microRNAs (14):
hsa-miR-1269a, hsa-miR-129-2-3p, hsa-miR-129-5p, hsa-miR-138-2-3p, hsa-miR-30a-3p, hsa-miR-30b-3p, hsa-miR-30c-1-3p, hsa-miR-30d-3p, hsa-miR-30e-3p, hsa-miR-371a-3p, hsa-miR-495-3p, hsa-miR-532-3p, hsa-miR-5688, hsa-miR-582-3p

microRNA set: H6PD
